Organism: Homo sapiens
Source: ChEA3 tissue library, breast
Content: genes co-expressed with the factor in samples of this tissue

Co-expressed genes (300):
SPPL2B, MIB2, WASH2P, WASH7P, TNFRSF14, WASHC1, C1orf159, IDUA, MAPK8IP3, TNK2, FAAP100, PTOV1, WASH3P, TMEM259, APBB3, CLASRP, ACAP3, TUBGCP6, PIDD1, PPP1R12C, RHOT2, CHKB, RP11-274B21.3, MYO15B, PNKP,
D2HGDH, DMPK, TMEM175, MYL5, HEXD, TRMT2A, NOXA1, FASTK, DPP7, AP1G2, ZNF205, MZF1, TTLL3, PIGQ, NISCH, RFNG, RP11-514P8.6, TSC2, LIME1, TMEM86B, ATG4B, AKAP8L, HDAC10, TEPSIN, PLA2G4B,
TAF1C, ZNF692, SNAPC4, CPT1B, PNPLA7, CNKSR1, SGSM2, MICAL1, SYMPK, INTS11, TCIRG1, CLCN7, CAPN10, WASH6P, TELO2, FHIP2B, ATP13A1, XAB2, YJU2B, IRF3, TYK2, SHC2, PCED1A, CHKB-CPT1B, SNRNP70,
FAM193B, HSF4, TAFAZZIN, TP53I13, LRRC56, SIX5, FAM156B, AGER, ABCA7, LZTR1, SCNN1D, PILRB, MAN2C1, ZFTRAF1, LMF1, RTEL1-TNFRSF6B, GGA1, TBC1D17, PPP1R16A, AGAP6, VILL, ATAD3B, ARFGAP1, RABEP2, ZNF862,
DHX34, LRCH4, PLXNB1, CRIPAK, MIIP, KAT2A, ANAPC2, DENND6B, ENKD1, POLRMT, RHPN1, PPP6R2, ARHGAP33, TECPR1, GSDMD, ECHDC2, CRACR2B, TSPOAP1, HOOK2, CROCC, VPS9D1, GLI4, NPDC1, SULT1A3, FAAH,
MED25, NEURL4, SAP25, GRAMD1A, WDR6, DGKQ, PKD1P6, HGS, AC093838.4, LMF2, CFAP410, KIFC2, NME3, USP20, PICK1, ZNF865, MAU2, FZR1, LTBP3, CAMTA2, SIGIRR, WDR90, NPIPB3, RASSF7, EML3,
ADAMTS10, PRR22, RING1, SGSM3, TRABD, E4F1, DMAP1, SLC25A29, CCS, LCAT, UBALD1, AC138969.4, HDAC7, PARP10, KMT2B, ADCK5, ENGASE, AGAP5, CENPT, LMNTD2, CABIN1, LZTS2, FAHD2CP, MTMR9LP, ABHD17A,
ARHGEF1, MGRN1, CTBP1, CAPN15, ANKRD13D, SHARPIN, TRMT1, ZMIZ2, AKAP17A, AGAP4, CCDC154, PKD1, PHF1, ZBTB17, PIP5K1C, NPIPB5, RP11-231C14.4, MEGF6, ZNF497, ZC3H3, NPIPA1, SLC49A3, ADAMTS13, BICRA, ZNF775,
SLC38A10, SF3A2, CCDC57, CYBC1, CCDC159, RP11-34P13.15, MCRIP1, SSBP4, STAT6, DTX3, WDR24, B4GALNT4, PLEKHH3, MMP25, FLYWCH1, CICP14, PLA2G6, ACBD4, ZNF316, ARHGAP4, BRF1, TRAPPC14, DUS1L, DCAF15, MROH1,
RABL6, REXO1, CEP131, ZNF276, RNF31, MAP1LC3A, OGFR, ASPSCR1, P4HTM, NCKAP5L, AGAP9, WBP1, NEIL1, CC2D1A, AP000347.4, MAP3K6, CUL9, ROGDI, ZSCAN18, ARVCF, INPP5E, KDM4B, CCNL2, METTL25B, ZNF784,
RP11-1212A22.1, THBS3, CPLX1, CPSF1, FBRSL1, SPSB3, ZNF653, MICALL2, POLM, STK25, CHTF18, SHFL, GAK, HDAC6, RGL3, YPEL3, PRR36, DNAJC4, ANO8, WDR13, LENG8, SCRN2, SPRN, RNPEPL1, AGAP3,
RP5-867C24.1, ARSA, ZNF444, RAB40C, DNASE1L2, BTBD2, PTPN23, STK36, PHRF1, INAFM1, INO80E, ZNF133, IL3RA, CCDC106, SH3GL1P3, MAST2, MAP2K7, ATN1, GAA, NFATC4, EME2, RHBDF1, TNFRSF25, SEMA6C, DVL1

Transcription factor: ZBTB48 (zinc finger and BTB domain containing 48)
